# stereocilium

Organism: Homo sapiens
Source: Harmonizome dataset COMPARTMENTS Curated Protein Localization Evidence Scores
Set type: cellular component
Association: protein-cellular component associations by integrating evidence from manual literature curation
Measurement: association by literature curation

An actin-based protrusion from the apical surface of auditory and vestibular hair cells. Bundles of stereocilia act as mechanosensory organelles. (Gene Ontology, GO_0032420)

Genes (21):
- KPTN (kaptin, actin binding protein)
- LOXHD1 (lipoxygenase homology PLAT domains 1)
- EPS8 (EGFR pathway substrate 8, signaling adaptor)
- TPRN (taperin)
- USH1C (USH1 protein network component harmonin)
- TSPEAR (thrombospondin type laminin G domain and EAR repeats)
- GRXCR1 (glutaredoxin and cysteine rich domain containing 1)
- WHRN (whirlin)
- USH2A (usherin)
- TWF2 (twinfilin actin binding protein 2)
- PCDH15 (protocadherin related 15)
- DOCK4 (dedicator of cytokinesis 4)
- CDH23 (cadherin related 23)
- MYO7A (myosin VIIA)
- RDX (radixin)
- FSCN2 (fascin actin-bundling protein 2, retinal)
- ATP8B1 (ATPase phospholipid transporting 8B1)
- MYO1C (myosin IC)
- CLIC5 (CLIC family member 5)
- MYO15A (myosin XVA)
- PROM1 (prominin 1)
